# myelination in peripheral nervous system

Organism: Sus scrofa
Source: Gene Ontology annotations
Aspect: biological process
Evidence codes: IBA biological aspect of ancestor; IEA electronic annotation

The process in which neuronal axons and dendrites become coated with a segmented lipid-rich sheath (myelin) to enable faster and more energetically efficient conduction of electrical impulses. The sheath is formed by the cell membranes of Schwann cells in the peripheral nervous system. Adjacent myelin segments are separated by a non-myelinated stretch of axon called a node of Ranvier.

Genes annotated directly (2):
- ADGRG6 (adhesion G protein-coupled receptor G6): involved in, IBA
- LGI4 (leucine rich repeat LGI family member 4): involved in, IBA

Genes annotated directly: involved in, IEA (4):
- ARHGEF10 (Rho guanine nucleotide exchange factor 10)
- CNTNAP1 (contactin associated protein 1)
- PI4KA (phosphatidylinositol 4-kinase alpha)
- SIRT2 (sirtuin 2)

Further genes annotated to more specific terms (4):
NDRG1, PRX, PALS1, SOD1

Identifier: GO:0022011
Synonyms: peripheral nervous system myelination
Parent terms: is a peripheral nervous system axon ensheathment; is a myelination; part of Schwann cell development
Child terms with annotated genes: peripheral nervous system myelin maintenance (4)
